Organism: Xenopus laevis
Source: Alliance of Genome Resources disease annotations
Evidence codes: IEA electronic annotation

Associated genes (2):
- aldh1a3.L (aldehyde dehydrogenase 1 family member A3 L homeolog): implicated via orthology, IEA based on ALDH1A3 (Hsa)
- aldh1a3.S (aldehyde dehydrogenase 1 family member A3 S homeolog): implicated via orthology, IEA based on ALDH1A3 (Hsa)

Disease: isolated microphthalmia 8
An isolated microphthalmia characterized by bilateral severe microphthalmia autosomal recessive inheritance of that has material basis in homozygous mutation in the ALDH1A3 gene on chromosome 15q26.
Identifier: DOID:0060841
Synonyms: ALDH1A3-related condition; MCOP8
Parent terms: is a autosomal recessive disease; is a isolated microphthalmia
